# NSC601359

Organism: Homo sapiens
Source: Probes & Drugs

Targets (10):
- KMT2A (lysine methyltransferase 2A): biochemical pActivity 4.97
- TGR: biochemical pActivity 4.35
- GAA (alpha glucosidase): biochemical pActivity 4.95
- MEN1 (menin 1): biochemical pActivity 4.97
- ALDH1A1 (aldehyde dehydrogenase 1 family member A1): biochemical pActivity 4.5
- RORC (RAR related orphan receptor C): biochemical pActivity 4.6
- RXFP1 (relaxin family peptide receptor 1): biochemical pActivity 4.6
- NPSR1 (neuropeptide S receptor 1): biochemical pActivity 4.9
- MAPT (microtubule associated protein tau): biochemical pActivity 4.58
- KDM4E (lysine demethylase 4E): biochemical pActivity 4.6
